Organism: Drosophila melanogaster
Source: Alliance of Genome Resources curated wild-type expression

Genes expressed here (2):
- fru (fruitless): (adult stage, in situ reporter) PMID:22632976
- ppk23 (pickpocket 23): (adult stage, in situ reporter) PMID:22632976

Further genes annotated to more specific terms (43):
- alka (alkaliphile)
- dsx (doublesex)
- Gr22e (Gustatory receptor 22e)
- Gr28b (Gustatory receptor 28b)
- Gr32a (Gustatory receptor 32a)
- Gr33a (Gustatory receptor 33a)
- Gr43a (Gustatory receptor 43a)
- Gr58c (Gustatory receptor 58c)
- Gr5a (Gustatory receptor 5a)
- Gr61a (Gustatory receptor 61a)
- Gr64a (Gustatory receptor 64a)
- Gr64b (Gustatory receptor 64b)
- Gr64c (Gustatory receptor 64c)
- Gr64e (Gustatory receptor 64e)
- Gr64f (Gustatory receptor 64f)
- Gr66a (Gustatory receptor 66a)
- Gr68a (Gustatory receptor 68a)
- Gyc89Da (Guanylyl cyclase at 89Da)
- Ir11a (Ionotropic receptor 11a)
- Ir20a (Ionotropic receptor 20a)
- Ir25a (Ionotropic receptor 25a)
- Ir47a (Ionotropic receptor 47a)
- Ir52a (Ionotropic receptor 52a)
- Ir52b (Ionotropic receptor 52b)
- Ir52c (Ionotropic receptor 52c)
- Ir52d (Ionotropic receptor 52d)
- Ir56a (Ionotropic receptor 56a)
- Ir56b (Ionotropic receptor 56b)
- Ir56d (Ionotropic receptor 56d)
- Ir60c (Ionotropic receptor 60c)
- Ir62a (Ionotropic receptor 62a)
- Ir67a (Ionotropic receptor 67a)
- Ir76b (Ionotropic receptor 76b)
- Ir7a (Ionotropic receptor 7a)
- Ir7c (Ionotropic receptor 7c)
- Ir94e (Ionotropic receptor 94e)
- Ir94h (Ionotropic receptor 94h)
- mtt (mangetout)
- Poxn (Pox neuro)
- ppk25 (pickpocket 25)
- ppk29 (pickpocket 29)
- pros (prospero)
- VGlut (Vesicular glutamate transporter)

Structure: leg taste bristle chemosensory neuron
Gustatory neuron of the adult that innervates a leg taste bristle. There are between 2 and 4 per bristle (Stocker, 1994). Their axons innervate the most ventral part of the leg neuropil (Tsubouchi et al., 2017).
Identifier: FBbt:00047767
Synonyms: leg gustatory sensillum primary neuron; Lgs1N
Parent terms: is a thoracic neuron; is a bristle sensory neuron; is a adult gustatory receptor neuron; is a adult PNS neuron
Child terms with annotated genes: leg taste bristle ascending tarsal chemosensory neuron (7); leg taste bristle segmental tarsal chemosensory neuron (4); sugar-sensing neuron of the leg (1); mesothoracic leg taste bristle chemosensory neuron (24); metathoracic leg taste bristle chemosensory neuron (25); prothoracic leg taste bristle chemosensory neuron (44)
